# platelet-derived growth factor complex (GO:1990265)

Organism: Homo sapiens
Source: miEAA, GO Annotations indirect mature

microRNAs (81):
hsa-let-7a-5p, hsa-let-7b-5p, hsa-let-7c-5p, hsa-let-7d-5p, hsa-let-7e-5p, hsa-let-7f-5p, hsa-let-7g-5p, hsa-let-7i-5p, hsa-miR-106a-5p, hsa-miR-106b-5p, hsa-miR-130b-5p, hsa-miR-143-3p, hsa-miR-146b-3p, hsa-miR-17-5p, hsa-miR-184, hsa-miR-1909-3p, hsa-miR-203a-5p, hsa-miR-20a-5p, hsa-miR-20b-5p, hsa-miR-221-3p, hsa-miR-26b-5p, hsa-miR-29b-3p, hsa-miR-3122, hsa-miR-3125, hsa-miR-3153,
hsa-miR-3179, hsa-miR-3202, hsa-miR-363-5p, hsa-miR-3689d, hsa-miR-3916, hsa-miR-3927-3p, hsa-miR-4436a, hsa-miR-4451, hsa-miR-4458, hsa-miR-4500, hsa-miR-4533, hsa-miR-4640-5p, hsa-miR-4716-3p, hsa-miR-4726-5p, hsa-miR-4747-5p, hsa-miR-4753-3p, hsa-miR-4768-5p, hsa-miR-4770, hsa-miR-488-3p, hsa-miR-5000-3p, hsa-miR-514a-3p, hsa-miR-514b-3p, hsa-miR-5196-5p, hsa-miR-519a-3p, hsa-miR-519b-3p,
hsa-miR-519c-3p, hsa-miR-519d-3p, hsa-miR-526b-3p, hsa-miR-5681a, hsa-miR-6079, hsa-miR-6088, hsa-miR-6132, hsa-miR-625-5p, hsa-miR-6722-3p, hsa-miR-6730-5p, hsa-miR-6733-5p, hsa-miR-6739-5p, hsa-miR-6745, hsa-miR-6758-5p, hsa-miR-6794-5p, hsa-miR-6809-3p, hsa-miR-6817-3p, hsa-miR-6831-5p, hsa-miR-6832-5p, hsa-miR-6833-3p, hsa-miR-6836-5p, hsa-miR-6851-5p, hsa-miR-6856-5p, hsa-miR-6859-5p, hsa-miR-6873-3p,
hsa-miR-6880-5p, hsa-miR-6895-5p, hsa-miR-7110-3p, hsa-miR-7847-3p, hsa-miR-93-5p, hsa-miR-98-5p
